Vibrio vulnificus infection
Homo sapiens, Enrichr library Rare Diseases AutoRIF Gene Lists

Set type: genes associated with a disease
Resource: https://amp.pharm.mssm.edu/geneshot/

Genes (43):
- ADM (adrenomedullin)
- AIDA (axin interactor, dorsalization associated)
- ANXA2 (annexin A2)
- ATG5 (autophagy related 5)
- BAX (BCL2 associated X, apoptosis regulator)
- BORA (BORA aurora kinase A activator)
- CA2 (carbonic anhydrase 2)
- CASP1 (caspase 1)
- CASP3 (caspase 3)
- CCL4 (C-C motif chemokine ligand 4)
- CD4 (CD4 molecule)
- CD40 (CD40 molecule)
- CD80 (CD80 molecule)
- CHIA (chitinase acidic)
- COL11A2 (collagen type XI alpha 2 chain)
- CPZ (carboxypeptidase Z)
- CRP (C-reactive protein)
- F3 (coagulation factor III, tissue factor)
- FAS (Fas cell surface death receptor)
- FOS (Fos proto-oncogene, AP-1 transcription factor subunit)
- HAMP (hepcidin antimicrobial peptide)
- HEXA (hexosaminidase subunit alpha)
- IDE (insulin degrading enzyme)
- IL10 (interleukin 10)
- IL1B (interleukin 1 beta)
- IL21 (interleukin 21)
- KY (kyphoscoliosis peptidase)
- MARCO (macrophage receptor with collagenous structure)
- MEN1 (menin 1)
- MIF (macrophage migration inhibitory factor)
- MIP (major intrinsic protein of lens fiber)
- MYD88 (MYD88 innate immune signal transduction adaptor)
- NLRP3 (NLR family pyrin domain containing 3)
- OMP (olfactory marker protein)
- PALM (paralemmin)
- REN (renin)
- RHO (rhodopsin)
- TAT (tyrosine aminotransferase)
- TLR3 (toll like receptor 3)
- TLR4 (toll like receptor 4)
- TLR5 (toll like receptor 5)
- TNF (tumor necrosis factor)
- TRAM1 (translocation associated membrane protein 1)
